Therapeutic Target Database, literature-reported target

Drugs by highest clinical status
Investigative: Fucose (inhibitor); Alpha-D-Mannose (inhibitor)

Function: Pathogen-recognition receptor expressed on the surface of immature dendritic cells (DCs) and involved in initiation of primary immune response. Thought to mediate the endocytosis of pathogens which are subsequently degraded in lysosomal compartments. The receptor returns to the cell membrane surface and the pathogen-derived antigens are presented to resting T-cells via MHC class II proteins to initiate the adaptive immune response.
Synonyms: Surface C-type lectin DC-SIGN; Probable mannose-binding C-type lectin DC-SIGN; MDC-SIGN1A type I isoform; Dendritic cell-specific ICAM-3-grabbing nonintegrin 1; Dendritic cell-specific ICAM-3-grabbing non-integrin 1; DC-specific ICAM-3 grabbing nonintegrin; DC-SIGN1; DC-SIGN; CLEC4L; CD209 antigen; CD 209; C-type lectin domain family 4 member L
Gene: CD209
Target: Membrane-associated lectin type-C (CD209)
